GO term: protein polyubiquitination
Species: Danio rerio
Database: Gene Ontology annotations
Description: Addition of multiple ubiquitin groups to a protein, forming a ubiquitin chain.
Identifier: GO:0000209
Synonyms: protein polyubiquitinylation; protein polyubiquitylation
Parent terms: is a protein ubiquitination
Child terms with annotated genes: protein K27-linked ubiquitination (1); protein K63-linked ubiquitination (14); protein K48-linked ubiquitination (12); protein K11-linked ubiquitination (9); protein K6-linked ubiquitination (2); protein linear polyubiquitination (1); protein branched polyubiquitination (3)
Aspect: biological process
Evidence codes: IBA biological aspect of ancestor; IEA electronic annotation; ISS sequence or structural similarity

Genes annotated directly (3):
- trip12 (thyroid hormone receptor interactor 12): involved in, ISS; IBA
- ube3b (ubiquitin protein ligase E3B): involved in, IEA; IBA
- ube3c (ubiquitin protein ligase E3C): involved in, IEA; IBA

Genes annotated directly: involved in, IEA (13):
mkrn1 rnf180a traf3ip2l cul3a traf3ip2a peli3 rnf152 rnf115a peli1a hectd2 traf3ip2b mkrn4 rnf115b

Genes annotated directly: involved in, ISS (5):
- ambra1a (autophagy and beclin 1 regulator 1a)
- ambra1b (autophagy and beclin 1 regulator 1b)
- dda1 (DET1 and DDB1 associated 1)
- dtl (denticleless E3 ubiquitin protein ligase adapter)
- rnf41 (ring finger protein 41)

Genes annotated directly: involved in, IBA (25):
wsb2, toporsa, marchf1, fbxo4, wsb1, marchf5l, trim3a, ube3d, ube2l3b, toporsb, ube2q2, fbxo28, rc3h1b, ube2wb, ube2t, trim2b, rnf166, trim3b, ube2ql1, hectd1, ubox5, shprh, ube2wa, ube2e3, ube2s

Further genes annotated to more specific terms (31):
- rnf8 (ring finger protein 8, E3 ubiquitin protein ligase)
- anapc15 (anaphase promoting complex subunit 15)
- aktip (akt interacting protein)
- cdc26 (cell division cycle 26 homolog)
- rnf146 (ring finger protein 146)
- hace1 (HECT domain and ankyrin repeat containing E3 ubiquitin protein ligase 1)
- anapc1 (anaphase promoting complex subunit 1)
- anapc4 (anaphase promoting complex subunit 4)
- anapc2 (anaphase promoting complex subunit 2)
- skp2 (S-phase kinase-associated protein 2, E3 ubiquitin protein ligase)
- anapc13 (anaphase promoting complex subunit 13)
- ube2v1 (ubiquitin-conjugating enzyme E2 variant 1)
- amfrb (autocrine motility factor receptor b)
- ube2v2 (ubiquitin-conjugating enzyme E2 variant 2)
- znrf2b (zinc and ring finger 2b)
- lnx2b (ligand of numb-protein X 2b)
- traf2b (Tnf receptor-associated factor 2b)
- rnf185 (ring finger protein 185)
- znf598 (zinc finger protein 598)
- rnf213a (ring finger protein 213a)
- wdr24 (WD repeat domain 24)
- znrf1 (zinc and ring finger 1)
- rnf168 (ring finger protein 168)
- asb11 (ankyrin repeat and SOCS box containing 11)
- anapc5 (anaphase promoting complex subunit 5)
- fbxo38 (F-box protein 38)
- kcmf1 (potassium channel modulatory factor 1)
- traf6 (TNF receptor-associated factor 6)
- traf2a (Tnf receptor-associated factor 2a)
- shrprbck1r (sharpin and rbck1 related)
- klhl3 (kelch like family member 3)
